GO term: brexanolone metabolic process
Species: Macaca mulatta
Database: Gene Ontology annotations
Description: The chemical reactions and pathways by which living organisms transform brexanolone.
Identifier: GO:0062173
Synonyms: allopregnanolone metabolic process; allopregnanolone metabolism; allotetrahydroprogesterone metabolic process; allotetrahydroprogesterone metabolism; brexanolone metabolism
Parent terms: is a steroid metabolic process; is a ketone metabolic process
Child terms with annotated genes: brexanolone catabolic process (1)
Aspect: biological process
Evidence codes: IEA electronic annotation

Genes annotated directly (1):
- HSD17B10 (hydroxysteroid 17-beta dehydrogenase 10): involved in, IEA

Further genes annotated to more specific terms (1):
- HSD17B6 (hydroxysteroid 17-beta dehydrogenase 6)
